Organism: Homo sapiens
Source: Alliance of Genome Resources disease annotations
Evidence codes: IEP expression pattern

Associated genes (2):
- CDKN2A (cyclin dependent kinase inhibitor 2A): marker, IEP PMID:16803529
- KIT (KIT proto-oncogene, receptor tyrosine kinase): marker, IEP PMID:17367465

Disease: uterine carcinosarcoma
A uterine body mixed cancer that has material basis in both endometrial carcinoma and sarcoma.
Identifier: DOID:6171
Synonyms: Carcinosarcoma of uterus; malignant mixed mesodermal (Mullerian) tumor; malignant mixed Mullerian tumor; Malignant mixed Mullerian tumour of uterus; mixed mesodermal (Mullerian) tumor; mixed mullerian sarcoma of uterus
Parent terms: is a uterine body mixed cancer; is a carcinosarcoma
